# leukocyte migration

Organism: Canis lupus familiaris
Source: Gene Ontology annotations
Aspect: biological process
Evidence codes: IBA biological aspect of ancestor; IEA electronic annotation; ISS sequence or structural similarity

The movement of a leukocyte within or between different tissues and organs of the body.

Genes annotated directly (5):
- ANKRD22 (ankyrin repeat domain 22): involved in, IBA
- CD34 (CD34 molecule): involved in, ISS
- ITGA3 (integrin subunit alpha 3): involved in, IBA; IEA
- ITGA7 (integrin subunit alpha 7): involved in, IBA; IEA
- ITGB7 (integrin subunit beta 7): involved in, IBA; IEA

Genes annotated directly: involved in, IEA (8):
ICAM1 ITGA6 ADD2 ICAM3 FOXJ1 SELL F2RL1 LOC480476

Further genes annotated to more specific terms (103):
- A0A8I3MUT0
- A0A8I3N5L4
- A0A8I3S9C7
- A0A8I3SA57
- ADGRE2 (adhesion G protein-coupled receptor E2)
- AGTR1 (angiotensin II receptor type 1)
- AGTR2 (angiotensin II receptor type 2)
- ALOX5 (arachidonate 5-lipoxygenase)
- ANXA1 (annexin A1)
- CADM1 (cell adhesion molecule 1)
- CCL1 (C-C motif chemokine ligand 1)
- CCL13 (chemokine (C-C motif) ligand 13)
- CCL16 (C-C motif chemokine ligand 16)
- CCL19 (C-C motif chemokine ligand 19)
- CCL2 (C-C motif chemokine ligand 2)
- CCL21 (C-C motif chemokine ligand 21)
- CCL22 (C-C motif chemokine ligand 22)
- CCL24 (C-C motif chemokine ligand 24)
- CCL25 (C-C motif chemokine ligand 25)
- CCL26 (C-C motif chemokine ligand 26)
- CCL28 (C-C motif chemokine ligand 28)
- CCL3 (chemokine (C-C motif) ligand 3)
- CCL4 (chemokine (C-C motif) ligand 4)
- CCL5 (C-C motif chemokine ligand 5)
- CCL7 (C-C motif chemokine ligand 7)
- CCL8 (C-C motif chemokine ligand 8)
- CCR1 (chemokine (C-C motif) receptor 1)
- CCR2 (C-C motif chemokine receptor 2)
- CCR6 (C-C motif chemokine receptor 6)
- CCR7 (C-C motif chemokine receptor 7)
- CD99 (CD99 molecule)
- CKLF (chemokine like factor)
- CORO1C (coronin 1C)
- CRTAM (cytotoxic and regulatory T cell molecule)
- CTSG (cathepsin G)
- CX3CL1 (C-X3-C motif chemokine ligand 1)
- CX3CR1 (C-X3-C motif chemokine receptor 1)
- CXADR (CXADR Ig-like cell adhesion molecule)
- CXCL10 (C-X-C motif chemokine ligand 10)
- CXCL11 (C-X-C motif chemokine ligand 11)
- CXCL13 (C-X-C motif chemokine ligand 13)
- CXCL16 (C-X-C motif chemokine ligand 16)
- CXCL17 (C-X-C motif chemokine ligand 17)
- CXCL8 (C-X-C motif chemokine ligand 8)
- CXCR2 (C-X-C motif chemokine receptor 2)
- DAPK2 (death associated protein kinase 2)
- EDNRB (endothelin receptor type B)
- FCER1G (Fc epsilon receptor Ig)
- FER (FER tyrosine kinase)
- FFAR2 (free fatty acid receptor 2)
- FLT1 (fms related receptor tyrosine kinase 1)
- FUT4 (fucosyltransferase 4)
- GAS6 (growth arrest specific 6)
- GATA3 (GATA binding protein 3)
- GBF1 (golgi brefeldin A resistant guanine nucleotide exchange factor 1)
- GCNT1 (glucosaminyl (N-acetyl) transferase 1)
- GNAI1 (G protein subunit alpha i1)
- GP2 (glycoprotein 2)
- GPR15LG (G protein-coupled receptor 15 ligand)
- GPR183 (G protein-coupled receptor 183)
- GPR25 (G protein-coupled receptor 25)
- HSD3B7 (hydroxy-delta-5-steroid dehydrogenase, 3 beta- and steroid delta-isomerase 7)
- IL16 (interleukin 16)
- ITGA4 (integrin subunit alpha 4)
- ITGAL (integrin subunit alpha L)
- ITGB2 (integrin subunit beta 2)
- JAGN1 (jagunal homolog 1)
- JAM2 (junctional adhesion molecule 2)
- JAM3 (junctional adhesion molecule 3)
- JAML (junction adhesion molecule like)
- KIT (KIT proto-oncogene, receptor tyrosine kinase)
- LGALS3 (galectin 3)
- LOC106557449 (alveolar macrophage chemotactic factor-like)
- LOC111093726 (uncharacterized LOC111093726)
- LOC119868795 (CD99 antigen-like)
- LOC119881359 (nuclear pore-associated protein 1-like)
- LOC480601 (regakine-1-like)
- MADCAM1 (mucosal vascular addressin cell adhesion molecule 1)
- MSMP (microseminoprotein, prostate associated)
- PDGFB (platelet derived growth factor subunit B)
- PECAM1 (platelet and endothelial cell adhesion molecule 1)
- PIKFYVE (phosphoinositide kinase, FYVE-type zinc finger containing)
- PLEC (plectin)
- PODXL2 (podocalyxin like 2)
- PPBP (pro-platelet basic protein (chemokine (C-X-C motif) ligand 7))
- PTPRO (protein tyrosine phosphatase receptor type O)
- S100A9 (S100 calcium binding protein A9)
- S1PR1 (sphingosine-1-phosphate receptor 1)
- SCG2 (secretogranin II)
- SELE (selectin E)
- SELPLG (selectin P ligand)
- SLAMF8 (SLAM family member 8)
- SLC12A2 (solute carrier family 12 member 2)
- SRP54 (signal recognition particle 54)
- SYK (spleen associated tyrosine kinase)
- TAFA4 (TAFA chemokine like family member 4)
- TBX21 (T-box transcription factor 21)
- TNF (tumor necrosis factor)
- TREM1 (triggering receptor expressed on myeloid cells 1)
- UMOD (uromodulin)
- WDR1 (WD repeat domain 1)
- WNK1 (WNK lysine deficient protein kinase 1)
- XG (Xg glycoprotein)

Identifier: GO:0050900
Synonyms: immune cell migration; immune cell trafficking; leucocyte migration; leucocyte trafficking; leukocyte trafficking
Parent terms: is a immune system process; is a cell migration
Child terms with annotated genes: leukocyte migration involved in immune response (1); leukocyte migration involved in inflammatory response (6); leukocyte chemotaxis (72); cellular extravasation (21); diapedesis (2); mononuclear cell migration (48); myeloid leukocyte migration (65)
